Organism: Danio rerio
Source: Gene Ontology annotations
Aspect: biological process
Evidence codes: IMP mutant phenotype

Genes annotated directly (5):
- cemip2 (cell migration inducing hyaluronidase 2): involved in, IMP PMID:21896630
- gata2a (GATA binding protein 2a): acts upstream of or within, IMP PMID:19924233
- hace1 (HECT domain and ankyrin repeat containing E3 ubiquitin protein ligase 1): acts upstream of or within, IMP PMID:29024245
- pdlim7 (PDZ and LIM domain 7): acts upstream of or within, IMP PMID:19895804
- tbx5a (T-box transcription factor 5a): acts upstream of or within, IMP PMID:19895804

GO term: atrioventricular valve formation
The developmental process pertaining to the initial formation of the atrioventricular valve from unspecified parts. This process begins with the specific processes that contribute to the appearance of the discrete structure and ends when the structural rudiment is recognizable.
Identifier: GO:0003190
Synonyms: AV valve formation
Parent terms: is a heart valve formation; part of atrioventricular valve morphogenesis
